Organism: Homo sapiens
Source: Probes & Drugs

Targets (12):
- ABCB11 (ATP binding cassette subfamily B member 11): biochemical pActivity 4.77
- ALDH1A1 (aldehyde dehydrogenase 1 family member A1): biochemical pActivity 4.65
- FFP: biochemical pActivity 4.1
- MAPK1 (mitogen-activated protein kinase 1): biochemical pActivity 4.4
- MAPT (microtubule associated protein tau): biochemical pActivity 4.55
- NR3C1 (nuclear receptor subfamily 3 group C member 1): agonist; biochemical pActivity 7.2
- NR3C2 (nuclear receptor subfamily 3 group C member 2): agonist; biochemical pActivity 11.0
- RORC (RAR related orphan receptor C): biochemical pActivity 4.45
- SERPINA6 (serpin family A member 6): biochemical pActivity 7.65
- SHBG (sex hormone binding globulin): biochemical pActivity 7.38
- SLC22A2 (solute carrier family 22 member 2): cellular pActivity 5.72
- SLC22A3 (solute carrier family 22 member 3): cellular pActivity 5.08

Compound: desoxycortone
